GO term: regulation of natural killer cell apoptotic process
Species: Bos taurus
Database: Gene Ontology annotations
Description: Any process that modulates the occurrence or rate of natural killer cell death by apoptotic process.
Identifier: GO:0070247
Synonyms: regulation of NK cell apoptosis
Parent terms: is a regulation of lymphocyte apoptotic process
Regulates: regulates natural killer cell apoptotic process
Aspect: biological process
Evidence codes: IEA electronic annotation

Genes annotated directly (1):
- BIRC7 (baculoviral IAP repeat containing 7): involved in, IEA
